# histone H4K16 acetyltransferase activity (GO:0046972)

Organism: Mus musculus
Source: miEAA, GO Annotations indirect mature

microRNAs (10):
mmu-miR-223-3p, mmu-miR-297a-5p, mmu-miR-340-5p, mmu-miR-381-3p, mmu-miR-425-5p, mmu-miR-466l-3p, mmu-miR-467b-5p, mmu-miR-467e-5p, mmu-miR-467h, mmu-miR-539-3p
